Organism: Homo sapiens
Source: Gene Ontology annotations
Aspect: biological process
Evidence codes: NAS non-traceable author statement

Genes annotated directly (7):
- AP3B1 (adaptor related protein complex 3 subunit beta 1): involved in, NAS PMID:9545220
- AP3B2 (adaptor related protein complex 3 subunit beta 2): involved in, NAS PMID:9545220
- AP3D1 (adaptor related protein complex 3 subunit delta 1): involved in, NAS PMID:9545220
- AP3M1 (adaptor related protein complex 3 subunit mu 1): involved in, NAS PMID:9545220
- AP3M2 (adaptor related protein complex 3 subunit mu 2): involved in, NAS PMID:9545220
- AP3S1 (adaptor related protein complex 3 subunit sigma 1): involved in, NAS PMID:9545220
- AP3S2 (adaptor related protein complex 3 subunit sigma 2): involved in, NAS PMID:9545220

Complexes and other annotated entities (4):
- Neuronal AP-3 Adaptor complex, sigma3a variant: involved in, NAS PMID:9545220
- Neuronal AP-3 Adaptor complex, sigma3b variant: involved in, NAS PMID:9545220
- Ubiquitous AP-3 Adaptor complex, sigma3a variant: involved in, NAS PMID:9545220
- Ubiquitous AP-3 Adaptor complex, sigma3b variant: involved in, NAS PMID:9545220

GO term: clathrin-coated vesicle cargo loading, AP-3-mediated
Formation of a macromolecular complex between proteins of the AP-3 adaptor complex and proteins and/or lipoproteins that are going to be transported by a clathrin-coated vesicle. In some cases, the AP-3 complex is a heterotetrameric AP-type membrane coat adaptor complex that, in some organisms, links clathrin to the membrane surface of a vesicle.
Identifier: GO:0035654
Synonyms: cargo loading into clathrin-coated vesicle, AP-3-mediated
Parent terms: is a clathrin-coated vesicle cargo loading
